# trigeminal nerve morphogenesis (GO:0021636)

Organism: Mus musculus
Source: miEAA, GO Annotations indirect mature

microRNAs (11):
mmu-miR-139-3p, mmu-miR-194-5p, mmu-miR-1969, mmu-miR-200a-3p, mmu-miR-329-3p, mmu-miR-362-3p, mmu-miR-3967, mmu-miR-466i-3p, mmu-miR-5121, mmu-miR-743a-3p, mmu-miR-743b-3p
